Organism: Pseudomonas aeruginosa PAO1
Source: Gene Ontology annotations
Aspect: molecular function
Evidence codes: IBA biological aspect of ancestor

Genes annotated directly (3):
- PA2189 (hypothetical protein): enables, IBA
- PA3326 (ATP-dependent Clp protease proteolytic subunit): enables, IBA
- clpP1: enables, IBA

GO term: ATPase binding
Binding to an ATPase, any enzyme that catalyzes the hydrolysis of ATP.
Identifier: GO:0051117
Parent terms: is a enzyme binding
